Gene set: PMC5883534 F4
Species: Homo sapiens
Database: Enrichr library PFOCR Pathways 2023
Study: PMC5883534
Set type: genes read from a pathway figure of a published paper
Resource: https://pfocr.wikipathways.org/

Genes (31):
- ADCY1 (adenylate cyclase 1)
- BRAF (B-Raf proto-oncogene, serine/threonine kinase)
- CREB3 (cAMP responsive element binding protein 3)
- DCT (dopachrome tautomerase)
- DUSP1 (dual specificity phosphatase 1)
- DUSP2 (dual specificity phosphatase 2)
- EDNRB (endothelin receptor type B)
- EFNA2 (ephrin A2)
- EP300 (EP300 lysine acetyltransferase)
- EPAS1 (endothelial PAS domain protein 1)
- EPHA2 (EPH receptor A2)
- FGF1 (fibroblast growth factor 1)
- FGFR1 (fibroblast growth factor receptor 1)
- GNAI2 (G protein subunit alpha i2)
- HGF (hepatocyte growth factor)
- MET (MET proto-oncogene, receptor tyrosine kinase)
- MITF (melanocyte inducing transcription factor)
- OCA2 (OCA2 melanosomal transmembrane protein)
- PDGFC (platelet derived growth factor C)
- PDGFRA (platelet derived growth factor receptor alpha)
- PLCB4 (phospholipase C beta 4)
- PRKACA (protein kinase cAMP-activated catalytic subunit alpha)
- PRKCA (protein kinase C alpha)
- SMAD2 (SMAD family member 2)
- SMAD3 (SMAD family member 3)
- SMAD9 (SMAD family member 9)
- TF (transferrin)
- TGFB3 (transforming growth factor beta 3)
- TRF
- TYR (tyrosinase)
- YAP1 (Yes1 associated transcriptional regulator)
